Organism: Schizosaccharomyces pombe
Source: PomBase single-locus phenotype annotations

Genes whose perturbation gives this phenotype (4):
- chk1 (protein kinase Chk1): chk1-S345A (amino_acid_mutation, Not assayed or wild type, microscopy) PMID:11553781; chk1delta (deletion, microscopy) PMID:11553781
- crb2 (DNA repair protein): crb2delta (deletion, cell growth assay) PMID:20679485
- rad3 (ATR checkpoint kinase Rad3): rad3delta (deletion, microscopy) PMID:18231579; rad3delta (deletion, Western blot assay) PMID:21098122
- rfc2 (DNA replication factor C complex subunit Rfc2): rfc2delta (deletion, microscopy) PMID:9862966

Further genes annotated to more specific terms (3):
cdc2 cdc25 rad4

Phenotype: abolished mitotic G2 DNA damage checkpoint
A cell cycle checkpoint phenotype in which cell cycle regulation mediated by the mitotic G2 DNA damage checkpoint does not occur under conditions that normally trigger the checkpoint signaling and response. Normally, the mitotic G2 DNA damage checkpoint negatively regulates progression through the G2/M transition of the cell cycle in response to DNA damage.
Identifier: FYPO:0004259
Synonyms: abolished G2 DNA damage checkpoint during mitotic cell cycle; abolished mitotic cell cycle G2/M transition DNA damage checkpoint; abolished mitotic G2 DNA damage checkpoint during vegetative growth; mitotic G2 DNA damage checkpoint abolished during vegetative growth
Parent terms: is a abnormal mitotic G2 DNA damage checkpoint
Child terms with annotated genes: abolished mitotic G2 DNA damage checkpoint during cellular response to ionizing radiation (3)
